GO term: dTTP biosynthetic process
Species: Homo sapiens
Database: Gene Ontology annotations
Description: The chemical reactions and pathways resulting in the formation of dTTP, deoxyribosylthymine triphosphate.
Identifier: GO:0006235
Synonyms: dTTP anabolism; dTTP biosynthesis; dTTP formation; dTTP synthesis
Parent terms: is a deoxyribonucleoside triphosphate biosynthetic process; is a pyrimidine deoxyribonucleoside triphosphate biosynthetic process; is a pyrimidine deoxyribonucleotide biosynthetic process; is a dTTP metabolic process
Aspect: biological process
Evidence codes: IBA biological aspect of ancestor; IDA direct assay; IEA electronic annotation

Genes annotated directly (4):
- CMPK2 (cytidine/uridine monophosphate kinase 2): involved in, IBA
- DTYMK (deoxythymidylate kinase): involved in, IBA; IEA
- NME3 (NME/NM23 nucleoside diphosphate kinase 3): involved in, IDA PMID:11277919
- TYMS (thymidylate synthetase): involved in, IEA
